H3K27me3 cardiac mesoderm hg19 (part 2 of 2)
Homo sapiens, Enrichr library ENCODE Histone Modifications 2015

Set type: genes marked by a histone modification in a cell type, from ChIP-seq
Resource: http://genome.ucsc.edu/ENCODE/downloads.html

Genes, continued:
SHISA2, SRD5A2, ESAM, TMEM233, TLR2, PLPP4, LOC284801, ARL5C, LYPD3, CLSTN1, DMRTA2, FMNL1, EPS8L2, GSX1, MOGAT1, KLHDC1, GRIA1, CFAP97D1, VGLL3, CSRP1, SIDT1, VSTM2L, WNT7A, RIMS2, NEUROD2,
RAET1L, GPR161, ARMC3, PRR29, GPM6A, NFATC2, AMPD3, WT1-AS, LOC284648, CSPG5, LOC146513, RSPO3, ELMO1, TAFA4, MROH6, LRRN2, SLIT2, IGFL1, TRAF5, RSPO1, AAGAB, DRD4, SPNS2, ST14, MYO1F,
PANX2, IGFBP7, RIMS4, BICDL2, NR3C2, CIMIP1, FBXL8, MCC, CFTR, EMILIN2, PKDREJ, S1PR5, IL12B, CIDEA, TOB2P1, G0S2, DHRS3, RAB9B, ACVRL1, LRP1B, PNMA2, GPR27, ENTREP2, SLC10A4, IFIT5,
CMYA5, LRRC8E, HTR3C, LHX8, LAMB1, GABBR2, EGFR, IRF6, MIR4281, NR2F1-AS1, EFEMP2, RTN4RL2, SNX31, SFRP4, LOC254559, DGKK, CD109, ADRB3, SLFN13, SHFL, RASIP1, LOC154860, NMBR, PCOLCE2, CERKL,
ASRGL1, NKX6-1, HCG4, CACNG6, TMEM51, COL4A4, LOC375190, MAB21L1, RAP1GAP, ELMOD1, MAPT, LY6H, CIITA, APLP1, TMEM235, TPBG, NPFFR2, SLC16A14, SFTA3, FXYD6, TFCP2L1, TFAP2A, ECEL1P2, C12orf56, PTH2,
SMC1B, VIPR2, NEUROG1, OCA2, KCNG1, RUNDC3B, CDH13, FABP5, BMERB1, ANKRD30BL, LOC91149, USH1G, CR1, BTC, C10orf53, TLL2, BHLHE40, TTLL6, PCSK1, FA2H, WLS, ANP32B, CMPK2, ITGA7, SNTB1,
SERF2, PRSS36, PITX3, RGS7BP, PRSS22, GAP43, UBE2QL1, DHH, LOC389033, RNF180, CHDH, DNPH1, HSPA6, HS3ST1, CHRM4, KIF12, TBX5, LOC100128239, GOLGA7B, ST8SIA1, IGFBP2, LUZP2, NRG2, SLC12A8, CYP4B1,
GSDME, TBC1D21, LOC100130275, PACSIN1, OSBPL10, ADAMTS19, LOC440925, ATP10A, PHLDA2, FNDC4, KCNJ5-AS1, COL19A1, HPGD, MIR9-3, MIR2682, SBSN, EPHA8, NKAPL, FGF8, ATP2B2, ZNF781, BATF3, FAM111B, GPRC5A, CPXM2,
BIK, RASSF6, CFAP77, SEC31B, CA8, C1orf94, ITGB4, CADPS2, NKX3-1, PMAIP1, EPAS1, CYP2U1, CDKN2A-AS1, TMOD1, HPSE2, HES2, GRIN2C, FLI1, CHRNB1, GADL1, ASTN1, TEKT3, RAET1G, ERICH5, MIR7-2,
CA4, KCNF1, TGFA, INSM1, LGR6, FOXL2NB, COMMD9, SAMD14, HS3ST2, HID1, GPR160, EFNA1, COXFA4L2, SH2D4A, ALDH1A2, ULBP1, MMP2, HMOX1, GATA4, ADAMTS2, PROKR2, SSTR2, TTLL11, ARHGAP27P1, LAMA4,
TLL1, PTPRR, TMEM158, KLHL36, TMC8, BARX2, GLRA1, LOC63930, SLC46A2, GALR1, NLGN1, RAB6B, NEFH, LVRN, FBLL1, FAM234B, EEF1A2, ECT2L, AKAIN1, PLXDC1, MIR4505, PCDH17, HOXA2, CADPS, PPM1M,
SH2D5, TAC1, ZAR1, DNAH10, TNFAIP2, RPS6KA2, LNPK, VSX2, SCUBE1, COL14A1, TSLP, CITED1, LOC100506068, MAP3K5, DNAH1, CXCL14, MIR34B, KCNA3, LINC00336, LMO3, CLVS2, SLC6A4, KLHL17, HTR5A, SELENOM,
KISS1R, SLC35F4, JDP2, MEIOC, PLAAT5, COX6A2, APC2, SSUH2, ACADS, MIR203A, B3GALNT1, LOC100131289, PTCH2, PCP4, ANKRD19P, NSG1, M1AP, MKLN1, GPR158, FAM43A, P2RY2, CDC50B, CPEB1, MRAS, SYNM,
GPC3, PADI2, MEGF10, DOK1, NR4A1, LOC100507392, LOC644248, SLC6A17, ESRP2, LOC255130, TNFRSF18, TUBB6, GABRB1, ZNF518B, ARHGEF38, SLC6A11, LOC255167, TACR3, GAD2, NRN1, PTPRD, MPV17L, PDZD7, CD70, ADGRD2,
LOC284576, HOXB3, PRICKLE4, BTN1A1, LAD1, CD164L2, MATN4, PODXL, IL17D, NKX2-1, KLK10, RASSF5, PIGZ, PALM2AKAP2, FAM174B, MIR503, MX1, PDE3A, CDX4, EMX1, CACNA1D, TRPC3, PHOX2A, LIME1, SLC7A10,
SLC35D3, LINC03042, ZMYND11, NDNF, TAMALIN, NTSR2, RAI2, MIR449B, LOC646576, HSPB1, SPHKAP, SGPP1, NENF, DES, SACK1B, MAFA, TUBA4B, SLC12A2-DT, SNX22, TMEM38A, MFSD6, SLC35F3, RAPGEF4, ABHD12B, DACH1,
AK8, SH3GL2, NRCAM, ZACN, KCNC2, PLPPR1, LOC255480, VSTM2A, TMEM132E, DDX60, NKAIN2, UPB1, AMER2, MARCHF11, KCNH3, FOXA3, DLL1, MET, CST6, LOC100506655, ACOXL, ELOVL2, DHRS12, ZNF22, TMEM62,
ZBTB16, ICOSLG, SFRP1, SORCS3, KIAA0040, HAPLN3, PLEK2, AK4, JHY, GRM6, KCNS3, PRAC2, OR4D1, NHLRC1, TRPC4, MIR183, B3GNT5, FLJ12825, SHQ1, SLIT1, CLEC2L, SLC43A3, UNC13A, NIM1K, ACOT1,
CAV2, RIPPLY3, PARP15, ADGRB1, SLC5A7, ANKRD13B, CARNS1, DDAH1, SP5, TCEAL5, FOXI2, TRIM25, JPH3, MTUS1, KCNJ12, FGF4, HOXB1, LOC253962, JPH4, MYB, PRR35, TRIM67, EFCC1, IGF2-AS, ZNF365,
RAB33A, PLD5, MAP7D2, TRAF1, CAV1, NKAIN4, ROBO1, SEC14L2, PTGES2, ADAM15, PPARG, HJV, CEMIP, ZNF436-AS1, SLITRK2, GLB1L3, GJA4, TFAP2C, CHMP7, TMEFF2, SIX2, GPAT3, RAPGEF5, LOC145663, GPR139,
NRSN1, IGSF9B, CCDC175, EMX2OS, GLP1R, CNPY1, NPFFR1, OLFM3, RGS10, TAGLN3, UNC93B1, ARL9, NPL, GCOM1, DOC2A, TUBB2B, TMEM59L, CNTD1, MIR3197, ERBB3, TF, ELOVL3, PAMR1, TWIST2, HEPN1,
S100A10, MIR3687, CXCL6, THY1, PIK3AP1, MIR4323, GPRC5C, SLC40A1, POMC, MYO5C, TCP11, DGKI, LMOD1, TSHZ1, UCP1, NPY, CLEC4GP1, HAAO, PGM5P2, ICAM2, COL8A1, ARHGEF17, KCNN1, KCNMB2, TBR1,
GALNT12, GNG13, DOC2B, CCDC39, COX6B2, CDK6, HTRA3, ARK2C, RDH8, ICAM1, CRTAC1, EIF4E1B, B3GAT2, IRX5, ANKRD34C, PPP1R9B, CH25H, MTNR1A, YBX3P1, NCAN, POLB, TMEM151A, PTGFR, PARM1, SYCP2L,
CNTN1, GLRA2, ITGA2, SYNC, SPAG6, SOX14, SFXN3, DGCR5, ADM2, CYP26C1, ANKS1B, KCNQ1DN, SH2D3A, ZDHHC21, MEDAG, RNF152, REEP6, BEGAIN, XKR5, CALHM6, PEAR1, ESRRG, EPOP, TPM3, IRF4,
CLDN3, CAMK2B, DCC, BRINP3, NTN3, LRRC15, TYMP, TXNDC5, MIR3529, MANSC1, PCDH8, ASIC2, ATP6V1C2, C1QL1, POU4F3, C7orf57, NPTX1, PRPH, LOC401052, EDAR, DPP7, ITGA11, KCNA5, POU4F1, CHST15,
RAX, PRIMA1, VAT1L, HSD52, RDH13, DLX3, LRGUK, CPT1A, NMNAT2, TDRD10, LOC389791, NCCRP1, ADAMTS16, KRT18P55, MIR124-2, RXFP3, SAMD12-AS1, CHCT1, TDRD1, SHC4, STAC, SHISA6, MIR9-2HG, TFAP2B, COX4I2,
PKHD1L1, TBC1D30, DUOXA2, MPZL2, LIF, LRATD1, TBX1, MAGIX, KIAA1210, ZNF232, DIRAS2, LOC100286979, PNPLA5, GAB4, OR1I1, MIR181D, NHS, RNF39, DNAH8, GLTPD2, NKX2-4, PSMG2, TSPEAR, NOL4, GREM2,
GPR37, ST8SIA5, RGS6, CORIN, DMRT2, PAX7, RTN1, CCND3, SERINC2, EBF1, MIR4783, VSIG8, FOXD2-AS1, ZFP42, NIPAL1, FCRLB, HMX3, PCDHGC4, EDARADD, LOC151300, ANTXR2, STAMBPL1, GPR62, GYPC, RNF175,
CACNG2, SGK3, RNF157, FGF10, ITGB8, IL7, LOC100506394, NTN4, ABLIM3, CLIC6, TTPA, LOC407835, GATM, ANO2, FLJ44511, GRM3, TSPO, SCUBE2, EXOG, GPR26, MCF2L-AS1, RASSF1, HLF, RILPL2, BOK,
HYMAI, KANK4, DOCK2, ISM2, CHST3, TIGD2, LHFPL4, RBM20, TNFRSF9, LOC386597, EPB41L3, RGS22, PTP4A1, AHSP, BSG, MEF2B, TRIB3, OLFM1, MAPK13, RALYL, GUCY1A2, TRPC5, ENC1, KRTAP4-5, DPY19L2P2,
MIR196A1, CHRNE, NPB, STEAP4, HAR1B, TMEM215, ATP8B1, ALG1L2, EVA1C, LGALS8-AS1, RFX4, ADRA1D, MIR449C, BCL2, FAM217B, RFX6, LINGO1, PLEKHA7, PEX5L, SLC16A3, C2CD4B, FAS-AS1, MTMR6, MAP6, LOC100505483,
FOXA2, GEM, LOC285084, FMN2, IQSEC1, LOC494558, SAMD12, SLC22A4, KCNIP1, TIMP3, GNG12, FOXD4L1, INA, MT1X, TRIM7, RIPK4, CA10, HS3ST6, SLC24A4, SLC25A27, LHFPL6, DPYSL4, PYCARD, LAMP3, CA7,
NUP210, PRDM16, NRG3, CYP26B1, RTN2, CPED1, TNS3, TGFB1I1, FBXL16, EGR4, KCNB2, ADRA2B, ARMH4, UPK3A, PPP1R3C, ZKSCAN8, ANKRD53, SNHG28, MATN3, CNMD, MESP1, DEFB132, DCAF12L2, ALOX12, LZTS3,
PHF24, LOC283731, NPAS1, ALOX15, NKX6-2, HS3ST4, MCOLN3, TUBA8, HTATIP2, ZPBP2, EN2, LINC-PINT, SKAP1, SMCR5, PSTPIP2, SLC26A4, MT1G, MIR155HG, LOC440896, LOC100130992, NOTUM, SP8, MIR618, PDE1C, ILDR1,
ANXA2R, ADCY5, PYGL, PDE3B, FHL1, FAM163A, HPSE, HTR1A, PCSK9, CDH7, ICAM4, FXYD5, HTRA4, LINC02381, RHOV, PON1, UGT8, VENTX, GABRG2, IRX2-DT, TTC29, CCDC85A, PPL, TCF24, NTRK1,
GPR88, MUC4, DNALI1, TMEM179, SCGN, CACNA1E, ZPBP, TEKT1, FEV, DDHD2, TBX20, ANPEP, ABHD15, MYO5B, EML6, HELT, CRLF1, HCRT, VAX2, CDC20B, TNFRSF8, GCM2, CRAT, MAN1C1, BARHL1,
TSHR, SYNE1, TRHDE, PRAC1, MOGAT3, DRD1, SOX18, PITX2, CD48, SLC25A24, USP18, PTGER3, SMPD3, PNCK, RIIAD1, ARSJ, MOGAT2, RAB27B, AMPH, LOC200726, ZNF503-AS1, CXCR4, CYP26A1, MAPRE2, NTNG2,
HTR1E, P4HA3, LOC100132215, IRX6, NR2E1, PRODH, CACHD1, AMER3, CBLN1, MIR3185, CIMIP2C, GABRA2, LINGO3, EDN3, SLC38A4, NFKBIB, SOWAHA, COL6A5, BARX1, ZNF385B, C14orf39, FGF9, DDN, MIR1469, GNG8,
ADAM12, ADGRB3, SHTN1, ODAD2, MIR4486, L3MBTL4, CRYM, FGF11, GABRD, CRYBA2, SYBU, COL24A1, SOX7, FAM13C, FAM43B, MAST4, GRID2, RAB11FIP4, LOC100505746, MIR4488, ACP7, CLTB, DYNC1I1, IL17RA, PF4V1,
NALF2, SMOC1, HAGHL, PPP4R4, PHACTR3, SCN9A, JAM2, DENND5B, SLC7A14, MIR190B, PPP1R1A, AMIGO1, DKK1, ALDH1L2, CALB2, EPB41L4A, LOC100499467, BSX, GAPDHS, DRD2, RELN, DNAH2, ESYT3, FAM47E-STBD1, BID,
ITGB2, TBX15, CCDC50, LIN7A, PTGDR, OVOL1, POU2AF3, GABRE, OSR2, LRRC71, MIR149, CNTN2, PCP4L1, TMEM176B, RPS6KL1, PHOX2B, LMX1B, MFAP3L, MOCOS, SLC38A3, ARTN, DPYS, SIX6, VPREB1, MATK,
SCN4B, NR4A2, NKX2-3, MIR3663, ELOVL4, SLC4A11, SPINT1, RERG, GPR50, PLCG2, CD302, OVCH2, MTSS1, CMTM2, GPR101, GRIA3, USP3, SLC34A2, EXOC3L2, NUP210P1, LINC00475, PDE4B, VAMP5, LOC100507050, SLC16A6,
NOTO, LOX, NMUR1, ALDH5A1, ICA1, SLC1A1, CCDC177, TNIK, ARID3C, SOX10, SYCP1, TRANK1, LOC157627, LOC286059, TMEM117, NEK3, BMP7, TAL1, MMP28, AK1, MIR146B, LOC400940, TEX26, VIM, MIR346,
TBX4, GSTM3, HESX1, KSR2, GPX7, OPRK1, ZNF287, TAL2, CBR3, ILDR2, PRDM1, LRFN2, RBM24, OGFR, MST1P2, RCSD1, LOC100130155, HIVEP3, TCEA3, PRUNE2, MANEAL, NLGN4X, HERC6, PPP1R1B, ATP12A,
TNFRSF1B, PDLIM1, MIR152, HES3, LHX4, PTPRN, ELL3, LOC643669, AKR7A3, MIR1253, FSTL4, SLC22A5, SFXN1, BEND4, LINC00921, ITGA4, SLC30A2, PHOSPHO1, WNT5A, KCNH4, ATCAY, PAQR9, PGR, ZBTB7C, KCNN3,
USH1C, LOC100134368, TRIM72, TNFRSF13C, SCUBE3, BHLHE22, MEIOB, OSMR, GLB1L2, GNA14, SNX16, LARGE2, AVPR1A, CBX3P2, PRDM14, PYGO1, SPRN, DUSP18, SAMD10, PPP2R2C, SLC2A14, NKX2-8, CAVIN1, B3GNT3, LOC145845,
TPD52L1, KCND2, CREG2, CXCL1, MLNR, GNG4, CACNA2D3, KCNJ5, SLC32A1, GJB3, ISM1, KCNJ6, CXCL16, FOXL2, ATP6V0A4, LOC100652846, CRYBG1, MDGA1, NKX2-2, EFNA3, HTR7, MIR4325, PCDHB1, SUSD5, KDELR3,
PTPRE, PRMT8, CHST6, COX7A1, SAXO5, SSTR1, SERTAD4-AS1, MYH14, GRIK2, C3orf70, DOCK8, PDE8B, ADCYAP1R1, IMPDH1, PTGS2, TMCO4, SACK1F, COMP, CABP7, HCN2, ERN2, MIR2114, PPP1R16B, RIC3, IL17C,
DPP6, CACNG3, TAFA3, PSMB8, GCKR, PRRX1, COL9A2, SLC46A1, CNNM1, PRXL2A, GDF7, DBX1, GRIK1, KIF5A, CIMAP1B, AP1M2, EPHA6, UNC80, DRD5, DEUP1, STOX2, LINC01551, GREM1, PROK2, HCST,
MIR663A, SMTNL2, ST8SIA3, DBX2, BMPR1B, GFI1B, CYP2J2, IL17REL, SRGAP1, GPRC5B, NPTXR, FRMPD4, GGT7, VSTM2B, MEGF11, EGLN1, ITPKA, AMDHD1, MIR4801, FBXO44, LAMA3, PARP9, MSRB3, ATP7B, TNFRSF11A,
SEPTIN3, NRIP3, MIR203B, PLPPR4, MAMLD1, DLEC1, LHX9, PGM5-AS1, TRIM36, CALCA, CCSER1, SORBS3, THEMIS2, HPCA, SFMBT2, TNFRSF10A-DT, SSPN, MYF6, MYOD1, TTC22, GRIA2, ESX1, TLX3, MT1A, LEMD1,
NPBWR1, ERBB4, EPHA10, GFRA2, ZMYND15, EPHX4, LOC400456, TMEM132C, SLC16A8, TCHP, GJB6, BAIAP3, ALX1, AGAP2, SV2C, ASNS, WNT9B, ITGA9, PRKCH, SIRPA, STBD1, INSYN2A, CALB1, MIR424, GLIPR2,
RBP5, SARM1, PHYHIP, MGARP, EBF3, F2R, TMC5, SFMBT1, B4GALNT1, SYK, CDC42BPG, HS6ST3, MECOM, LOC100128977, ENOX1, LOC284023, SLCO4C1, CGREF1, SGCZ, PPP1R14C, SEPTIN8, MIR1275, HOXD1, SRPX, SCNN1B,
ULBP2, EFR3B, CNTNAP5, PPFIA2, MAMDC2, DTX3L, FGR, ADORA2A-AS1, POM121L2, PSMA8, ISLR2, STC1, BSPRY, PVR, DNM3, VPS37B, PLPPR5, BOLL, ULK2, HAND2-AS1, THRA, KL, INTS4P1, CILP2, MDGA2,
CDKN2B-AS1, ABCC13, ALOX15P1, LOC100652739, MIR1179, SSTR5, STMN4, COL15A1, IKZF3, SYT12, PLEKHH2, KCTD12, HSF4, SNHG4, KIAA0319, GADD45G, SOX17, LOC729911, PTPRZ1, ARHGDIG, SLC26A8, FOXC1, LYNX1, ABO, OLFML2A,
XKR7, C6orf141, DOCK8-AS1, CCDC78, GRM5, OR10AD1, NALF1, PRDM16-DT, NPDC1, PLA2R1, ZNF536, SOX2, PPT1, CCDC181, NWD2, DUOX1, SHC3, LOC646999, SLC30A10, MBL2, MEOX2, CABP1, LEF1, MIR129-2, CHN2,
BOC, APLN, RHBG, STX11, PITPNM3, LAMC2, DCLK2, PIEZO2, ROBO2, ATP8B2, ADGRG2, MUC12, MT1F, PPIC, DPP4, LOC100288748, KCNA4, HSD11B1L, ATOH1, NOVA2, PKP1, MYCL, GMNC, FLJ42351, HBQ1,
LOC100507003, MTMR9LP, CFAP300, GPR176, ANKRD18B, ZNF804A, SCO2, GRIN1, PTPRU, RUFY4, KCNC1, NPY4R, SERTAD4, RGS16, EBF2, NPHS2, IGFBP6, TICAM1, FOSL1, KHDRBS2, VGLL2, SST, TBC1D8B, RARRES1, UAP1L1,
SLC16A9, SPOCK3, HES5, GPR39, MXRA5, GPR83, DNAJA4, LOC100190940, OR4D2, ACP5, CYTL1, FOXC2, PENK, LOC100132891, C17orf107, CCNO, BAALC-AS2, SNCAIP, KIAA1217, MIR9-2, PGCKA1, SBSPON, ALOX5, LOC100288524, PLAC9,
TAMM41, FRZB, TMEM176A, PARP12, HECW1, NPNT, ACADL, RHCG, FOXN4, PIANP, OTOP3, VSX1, DNAI2, MIR3621, MACROH2A1, ENDOV, SLC6A5, NXPH2, ESRP1, ROBO3, PALM3, HEPACAM, ADCY8, RIPPLY2, ADAMTS20,
BACE2, PSD2, MYBPC2, STAT4, MIR4520-1, SULF2, COL25A1, NELL1, TMEM74B, SELENOV, PP12613, FBN1, RNFT1, SFTPC, MT3, INPP4B, GRHL3, ZNF396, GRB7, LOC100271722, ADARB2, LINC02875, SPACA1, HAS3, CDH15,
PRRT1, VAX1, PARP14, PCGF5, DNER, SLC22A23, LOC340037, AK5, C19orf33, LDHA, CHMP4C, HOATZ, LOC401463, FLNC, OLIG2, CYP1B1, MARVELD3, KCNH1, FRG2C, ST6GAL2, MKX, RGMB, MCTP1, ADGRG6, AQP3,
SP6, NMU, GDAP1L1, INPP1, KRT28, NAT16, OXCT2, HLX, LOC151534, EFNA5, KCNIP2, PLCD1, PAX9, FAM135B, KLHL2, DAAM2, LOC254099, FBXW7, EFNB2, ME1, TACC1, LONRF3, C1QTNF2, MSX2P1, DUSP2,
NKX2-5, TBX21, SLC35G2, MT1JP, GBGT1, DNAJC22, PSKH2, LHCGR, TBX2, ANKRD35, GJB2, LOC285375, NAGS, FRRS1L, CTXN2, C6orf132, SHROOM1, GPR6, KANK3, SLC37A2, PTGER2, B3GNT4, RIN3, LHFPL3, NT5E,
ZNF860, PDE1B, MYT1, LOC285768, LOC641518, PLP2, DYNLT5, ABHD1, LBX2, SIAH3, ADCY4, GOLT1A, PLCXD3, BHLHA9, LOC286002, STXBP5, HCRTR2, C11orf87, BCL2L10, SYNPR, PIP4K2A, LLGL2, PIK3CD-AS1, LOC643923, CNTFR,
MTMR7, FNDC8, ARPP21, SLC18A2, SYT7, ARID5B, CYP27B1, UBA1, WNT1, SYT5, WSCD1, TRPA1, IL17RD, SPRED3, DSCAML1, ARFGEF3, POPDC1-AS1, AHR, FOXB2, RASGEF1A, RAMP3, DDX60L, HOXC12, CYGB, KLF2,
IGFBP1, TNFRSF10B, COL1A1, DLEU7, GPR4, FAIM, CCN3, ESPN, DOCK10, GSC, DTX1, SLC4A4, ELAVL3, LAMP5, LOC283392, TMEM229A, ERAS, LOC728739, LHX1, SP9, LOC100129620, BSND, CDO1, ERVMER34-1, HIC1,
LURAP1L, LKAAEAR1, USP44, MYORG, PLEKHN1, GNAL, LOC100130148, LINC00261, LY75, LOC283738, KIAA1191, SATB1, C2orf72, TMEM163, CELSR2, FOXF1, KLHL35, DLL4, HOXA11-AS, ENTPD3, LINC00092, PRSS16, SV2B, CD47, DDX25,
TTLL7, TRPM3, FNTB, CROT, COLGALT2, PDLIM2, TET2, PAPPA, GCGR, TMEM200C, MLXIPL, DPF3, LDAF1, UBASH3B, TM6SF1, PDGFB, SLC26A10P, DSC3, AFAP1L2, LOC730091, ALKAL1, ECEL1, FNDC1, COL21A1, TRH,
ENTREP1, CIART, CAMK2N1, ANO1, SPSB4, RPA2, EPO, CER1
